Disease: Hereditary pulmonary alveolar proteinosis
Species: Homo sapiens
Database: Orphanet rare diseases and associated genes
Description: A rare, genetic, interstitial lung disease due to mutations in the CSF2R (colony-stimulating factor 2 receptor) alpha or beta subunits and characterized by alveolar accumulation of pulmonary surfactant, presenting a highly variable clinical presentation, ranging from asymptomatic to severe respiratory failure. Characteristic lung biopsy findings include periodic acid-Schiff-positive, granular eosinophilic material, enlarged foamy alveolar macrophages, and well-preserved alveolar walls. The Granulocyte-macrophage colony-stimulating factor (GM-CSF) receptor function is impaired but GM-CSF receptor autoantibodies are absent.
Identifier: ORPHA:264675
Parent terms: is a Primary interstitial lung disease specific to childhood due to pulmonary surfactant protein anomalies; is a Non-syndromic congenital phagocyte functional defect

Associated genes (2):
- CSF2RB (colony stimulating factor 2 receptor subunit beta): disease-causing germline mutation(s), PMID:21075760 PMID:21205713
- CSF2RA (colony stimulating factor 2 receptor subunit alpha): disease-causing germline mutation(s), PMID:18955570
